positive regulation of translational elongation
Saccharomyces cerevisiae S288C, Gene Ontology annotations

Any process that activates or increases the frequency, rate or extent of translational elongation.

Identifier: GO:0045901
Synonyms: up regulation of translational elongation; up-regulation of translational elongation; upregulation of translational elongation
Parent terms: is a regulation of translational elongation; is a positive regulation of translation
Regulates: positively regulates translational elongation
Aspect: biological process
Evidence codes: IMP mutant phenotype

Genes annotated directly (3):
- WHI3 (mRNA-binding protein WHI3): involved in, IMP PMID:23770701
- EFT1 (elongation factor 2): involved in, IMP PMID:19338753
- EFT2 (elongation factor 2): involved in, IMP PMID:19338753
